# glucose 6-phosphate:phosphate antiporter activity

Organism: Xenopus tropicalis
Source: Gene Ontology annotations
Aspect: molecular function
Evidence codes: IBA biological aspect of ancestor; IEA electronic annotation; ISS sequence or structural similarity

Enables the transfer of a solute or solutes from one side of a membrane to the other according to the reaction: glucose 6-phosphate(out) + phosphate(in) = glucose 6-phosphate(in) + phosphate(out).

Genes annotated directly (3):
- slc37a1 (solute carrier family 37 member 1): enables, IBA
- slc37a2 (solute carrier family 37 (glucose-6-phosphate transporter), member 2): enables, IEA; ISS
- slc37a4 (solute carrier family 37 member 4): enables, IBA

Identifier: GO:0061513
Synonyms: glucose 6-phosphate:inorganic phosphate antiporter activity
Parent terms: is a glucose-6-phosphate transmembrane transporter activity; is a hexose-phosphate:phosphate antiporter activity
